PC(18:3(9Z,12Z,15Z)/18:1(9Z))
Homo sapiens, Harmonizome dataset HMDB Metabolites of Enzymes

Link: http://www.hmdb.ca/metabolites/HMDB08203
Set type: metabolite
Association: protein-metabolite associations by manual literature curation
Measurement: association by literature curation

Genes (77):
- ABCB4 (ATP binding cassette subfamily B member 4)
- APOA5 (apolipoprotein A5)
- ARFGAP1 (ARF GTPase activating protein 1)
- ATP10A (ATPase phospholipid transporting 10A (putative))
- ATP10B (ATPase phospholipid transporting 10B (putative))
- ATP10D (ATPase phospholipid transporting 10D (putative))
- ATP11A (ATPase phospholipid transporting 11A)
- ATP11B (ATPase phospholipid transporting 11B (putative))
- ATP11C (ATPase phospholipid transporting 11C (ATP11C blood group))
- ATP8A1 (ATPase phospholipid transporting 8A1)
- ATP8A2 (ATPase phospholipid transporting 8A2)
- ATP8B1 (ATPase phospholipid transporting 8B1)
- ATP8B2 (ATPase phospholipid transporting 8B2)
- ATP8B3 (ATPase phospholipid transporting 8B3)
- ATP8B4 (ATPase phospholipid transporting 8B4 (putative))
- ATP9A (ATPase phospholipid transporting 9A)
- BDH1 (3-hydroxybutyrate dehydrogenase 1)
- CEPT1 (choline/ethanolamine phosphotransferase 1)
- CHKA (choline kinase alpha)
- CHPT1 (choline phosphotransferase 1)
- CLC (Charcot-Leyden crystal galectin)
- LCAT (lecithin-cholesterol acyltransferase)
- LPCAT1 (lysophosphatidylcholine acyltransferase 1)
- LPCAT2 (lysophosphatidylcholine acyltransferase 2)
- LPCAT3 (lysophosphatidylcholine acyltransferase 3)
- LRAT (lecithin retinol acyltransferase)
- LYPLA1 (lysophospholipase 1)
- LYPLA2 (lysophospholipase 2)
- MOGAT2 (monoacylglycerol O-acyltransferase 2)
- PCTP (phosphatidylcholine transfer protein)
- PCYT1A (phosphate cytidylyltransferase 1A, choline)
- PCYT1B (phosphate cytidylyltransferase 1B, choline)
- PEBP1 (phosphatidylethanolamine binding protein 1)
- PEBP4 (phosphatidylethanolamine binding protein 4)
- PEMT (phosphatidylethanolamine N-methyltransferase)
- PITPNA (phosphatidylinositol transfer protein alpha)
- PITPNB (phosphatidylinositol transfer protein beta)
- PITPNM1 (phosphatidylinositol transfer protein membrane associated 1)
- PITPNM2 (phosphatidylinositol transfer protein membrane associated 2)
- PITPNM3 (PITPNM family member 3)
- PLA2G10 (phospholipase A2 group X)
- PLA2G12A (phospholipase A2 group XIIA)
- PLA2G12B (phospholipase A2 group XIIB)
- PLA2G15 (phospholipase A2 group XV)
- PLA2G1B (phospholipase A2 group IB)
- PLA2G2A (phospholipase A2 group IIA)
- PLA2G2C (phospholipase A2 group IIC)
- PLA2G2D (phospholipase A2 group IID)
- PLA2G2E (phospholipase A2 group IIE)
- PLA2G2F (phospholipase A2 group IIF)
- PLA2G3 (phospholipase A2 group III)
- PLA2G4A (phospholipase A2 group IVA)
- PLA2G4B (phospholipase A2 group IVB)
- PLA2G4C (phospholipase A2 group IVC)
- PLA2G4D (phospholipase A2 group IVD)
- PLA2G4E (phospholipase A2 group IVE)
- PLA2G4F (phospholipase A2 group IVF)
- PLA2G5 (phospholipase A2 group V)
- PLA2G6 (phospholipase A2 group VI)
- PLB1 (phospholipase B1)
- PLCD3 (phospholipase C delta 3)
- PLD1 (phospholipase D1)
- PLD2 (phospholipase D2)
- PLD3 (phospholipase D family member 3)
- PLD4 (phospholipase D family member 4)
- PLD6 (phospholipase D family member 6)
- PLSCR1 (phospholipid scramblase 1)
- PLSCR2 (phospholipid scramblase 2)
- PLSCR3 (phospholipid scramblase 3)
- PLSCR4 (phospholipid scramblase 4)
- PLSCR5 (phospholipid scramblase family member 5)
- PLTP (phospholipid transfer protein)
- PNPLA6 (patatin like domain 6, lysophospholipase)
- PTDSS1 (phosphatidylserine synthase 1)
- SCGB1A1 (secretoglobin family 1A member 1)
- SGMS1 (sphingomyelin synthase 1)
- SGMS2 (sphingomyelin synthase 2)
